Organism: Homo sapiens
Source: MSigDB 2026.2.Hs, GO cellular component

Members (7):
APOE, BLOC1S6, CD63, EGFR, LAPTM4B, LRRK2, PMEL

Gene set: GOCC_MULTIVESICULAR_BODY_INTERNAL_VESICLE
multivesicular body, internal vesicle
Exact source: GO:0097487
